# positive regulation of glycolytic process

Organism: Homo sapiens
Source: Harmonizome dataset GO Biological Process Annotations 2025
Set type: biological process
Association: gene-biological process associations from curated gene annotations
Measurement: association by literature curation

Any process that activates or increases the frequency, rate or extent of glycolysis. (Gene Ontology, GO_0045821)

Genes (20):
APP, GAPDHS, HIF1A, IFNG, IGF1, INS, INSR, MIA3, MLST8, MLXIPL, MTOR, P2RX7, PRKAA1, PRKAA2, PRXL2C, PSEN1, RPTOR, SLC4A4, UCHL1, ZBTB20

Link: http://amigo.geneontology.org/amigo/term/GO:0045821
